Relations of Homo sapiens ERH in curated interaction databases, through Pathway Commons

ERH interacts with ACP6 (BioGRID) [PMID 17353931]; AGR2 (BioGRID) [PMID 30575818]; ALPG (IntAct/BioGRID) [PMID 20360068]; ALPP (IntAct/BioGRID) [PMID 20360068]; ALYREF (IntAct/BioGRID) [PMID 20360068, 30833792]; ANLN (BioGRID) [PMID 31586073]; APP (BioGRID) [PMID 21832049]; ARRB2 (IntAct/BioGRID) [PMID 17620599]; ASB18 (BioGRID) [PMID 24337577]; ASB3 (BioGRID) [PMID 24337577]; ATP6V0C (IntAct/BioGRID) [PMID 32296183]; AURKB (BioGRID) [PMID 31586073]; BAG1 (BioGRID) [PMID 34428256]; BCLAF1 (IntAct/BioGRID) [PMID 20360068, 33961781]; BCLAF3 (IntAct/BioGRID) [PMID 20360068, 33961781]; BIN3 (BioGRID) [PMID 17353931]; BMI1 (IntAct/BioGRID) [PMID 24457600, 34316702]; BRD4 (BioGRID) [PMID 31239290, 32416067]; BTF3 (BioGRID) [PMID 33644029]; BTRC (BioGRID) [PMID 36199071]; C1QBP (IntAct/BioGRID) [PMID 20360068, 33961781]; CAPZB (BioGRID) [PMID 35271311]; CBL (BioGRID) [PMID 36470425]; CCNF (BioGRID) [PMID 36114006]; CD2BP2 (BioGRID) [PMID 35271311].
ERH interacts with CDK1 (IntAct/BioGRID) [PMID 29128334]; CDK2 (BioGRID) [PMID 21319273]; CDK7 (BioGRID) [PMID 36042349]; CENPH (IntAct/BioGRID) [PMID 32296183]; CEP63 (IntAct) [PMID 35709258]; CFTR (IntAct/BioGRID) [PMID 26618866, 29924966, 36012204]; CHCHD3 (IntAct/BioGRID) [PMID 20360068]; CHCHD6 (IntAct/BioGRID) [PMID 20360068]; CHD3 (BioGRID) [PMID 28977666]; CHD4 (BioGRID) [PMID 28977666]; CHTOP (IntAct/BioGRID) [PMID 20360068, 25284789, 25416956, 30021884, 32296183, 33961781]; CIT (BioGRID) [PMID 31586073]; CIZ1 (BioGRID) [PMID 23145069, 33961781]; CLTC (IntAct/BioGRID) [PMID 20360068]; CNBP (IntAct/BioGRID) [PMID 17353931]; COPS6 (IntAct/BioGRID/HPRD) [PMID 16169070]; CORO2A (BioGRID) [PMID 33961781]; COX15 (IntAct/BioGRID) [PMID 29128334]; CPSF6 (BioGRID) [PMID 35271311]; CSNK2A1 (BioGRID/HPRD) [PMID 9074495, 36736316]; CSNK2A2 (BioGRID/HPRD) [PMID 9074495, 36736316]; CSNK2A3 (BioGRID) [PMID 36736316]; CSNK2B (BioGRID) [PMID 35271311]; CTBP1 (IntAct) [PMID 31041561]; CTCF (IntAct/BioGRID) [PMID 24981860].
ERH interacts with CTDP1 (BIND/IntAct/BioGRID/HPRD) [PMID 15670829]; CTDSPL2 (BioGRID) [PMID 26674342]; CUL4B (IntAct/BioGRID) [PMID 24981860]; CYLD (BioGRID) [PMID 27591049]; CYSRT1 (IntAct/BioGRID) [PMID 32296183]; DDRGK1 (BioGRID) [PMID 32807901]; DDX21 (BioGRID) [PMID 35271311]; DDX23 (BioGRID) [PMID 34079125]; DDX39A (IntAct/BioGRID) [PMID 20360068]; DDX39B (IntAct/BioGRID) [PMID 20360068, 35271311]; DDX6 (IntAct) [PMID 26184334]; DDX60 (IntAct/BioGRID) [PMID 30833792]; DGCR8 (BioGRID) [PMID 24778252, 33961781]; DHX8 (BioGRID) [PMID 34079125]; DLD (IntAct/BioGRID) [PMID 29128334]; DNAJB1 (BioGRID) [PMID 33957083]; DNAJC17 (BioGRID) [PMID 33957083]; DNAJC8 (BioGRID) [PMID 33957083]; DNM1L (IntAct/BioGRID) [PMID 29128334]; DOK2 (IntAct/BioGRID) [PMID 31980649]; DOT1L (BioGRID) [PMID 35850772]; DROSHA (BioGRID) [PMID 33961781]; DYNLT1 (BioGRID) [PMID 28718761]; DYRK2 (IntAct) [PMID 32707033]; ECH1 (IntAct) [PMID 29426014].
ERH interacts with ECT2 (BioGRID) [PMID 31586073]; EED (BioGRID) [PMID 24457600]; EIF1B (IntAct/BioGRID) [PMID 17353931]; EIF4A3 (IntAct/BioGRID) [PMID 23084401]; ELAVL1 (BioGRID) [PMID 19322201]; ELK4 (IntAct/BioGRID) [PMID 31980649]; ESR1 (BioGRID) [PMID 33731348]; ESR2 (BioGRID) [PMID 29509190]; EZH2 (BioGRID) [PMID 24457600, 36517590]; FANCD2 (BioGRID) [PMID 31180492]; FANCE (IntAct/BioGRID) [PMID 20360068]; FBP1 (BioGRID) [PMID 32041737]; FGF11 (BioGRID) [PMID 28027390]; FLOT1 (IntAct/BioGRID) [PMID 20360068]; FMR1 (IntAct/BioGRID) [PMID 29395067, 32525608]; FOLR1 (BioGRID) [PMID 34185411]; FYTTD1 (BioGRID) [PMID 33961781]; GPC1 (BioGRID) [PMID 27576135]; H2BC21 (BioGRID) [PMID 35271311]; H2BC3 (BioGRID) [PMID 27248496]; H3C1 (BioGRID) [PMID 26527279]; H3C10 (BioGRID) [PMID 26527279]; H3C11 (BioGRID) [PMID 26527279]; H3C12 (BioGRID) [PMID 26527279]; H3C2 (BioGRID) [PMID 26527279].
ERH interacts with H3C3 (BioGRID) [PMID 26527279]; H3C4 (BioGRID) [PMID 26527279]; H3C6 (BioGRID) [PMID 26527279]; H3C7 (BioGRID) [PMID 26527279]; H3C8 (BioGRID) [PMID 26527279]; H4C1 (BioGRID) [PMID 27248496, 30804502]; H4C11 (BioGRID) [PMID 27248496, 30804502]; H4C12 (BioGRID) [PMID 27248496, 30804502]; H4C13 (BioGRID) [PMID 27248496, 30804502]; H4C14 (BioGRID) [PMID 27248496, 30804502]; H4C15 (BioGRID) [PMID 27248496, 30804502]; H4C16 (BioGRID) [PMID 27248496, 30804502]; H4C2 (BioGRID) [PMID 27248496, 30804502]; H4C3 (BioGRID) [PMID 27248496, 30804502]; H4C4 (BioGRID) [PMID 27248496, 30804502]; H4C5 (BioGRID) [PMID 27248496, 30804502]; H4C6 (BioGRID) [PMID 27248496, 30804502]; H4C8 (BioGRID) [PMID 27248496, 30804502]; H4C9 (BioGRID) [PMID 27248496, 30804502]; HDAC6 (BioGRID) [PMID 35676659]; HELQ (IntAct/BioGRID) [PMID 24981860]; HEXIM1 (BioGRID) [PMID 29845934]; HNRNPH1 (BioGRID) [PMID 26760575]; HSPA1A (BioGRID) [PMID 32687490]; HSPA1B (BioGRID) [PMID 32687490].
ERH interacts with HSPA5 (BioGRID) [PMID 36042349]; HSPA7 (BioGRID) [PMID 32687490]; HSPA8 (IntAct/BioGRID/HPRD) [PMID 16169070]; IFITM10 (BioGRID) [PMID 32296183]; IGF2BP3 (BioGRID) [PMID 35031058]; IGSF21 (IntAct/BioGRID) [PMID 16169070]; ILK (IntAct/BioGRID) [PMID 17353931]; INF2 (IntAct/BioGRID) [PMID 20360068]; INTS10 (IntAct/BioGRID) [PMID 24981860]; KCNK3 (IntAct) [PMID 36012204]; KIF14 (BioGRID) [PMID 31586073]; KIF20A (BioGRID) [PMID 31586073]; KIF23 (BioGRID) [PMID 31586073]; KRAS (BioGRID) [PMID 27684187]; KRT17 (BioGRID) [PMID 29859926]; LARP7 (BioGRID) [PMID 29845934]; LBR (BioGRID) [PMID 33961781]; LMNB1 (BioGRID) [PMID 35271311]; LUZP4 (BioGRID) [PMID 25662211]; LYN (IntAct/BioGRID) [PMID 31980649]; MAGOH (IntAct/BioGRID) [PMID 23084401]; MAP1LC3A (IntAct) [PMID 20562859]; MAPT (IntAct) [PMID 26269332, 35063084]; MED31 (IntAct/BioGRID/HPRD) [PMID 16169070]; MEN1 (BioGRID) [PMID 35850772].
ERH interacts with MEPCE (BioGRID) [PMID 29845934]; MISP (IntAct/BioGRID) [PMID 20360068]; MPHOSPH8 (BioGRID) [PMID 33961781]; MRPL18 (IntAct/DIP) [PMID 23236152]; MYC (BioGRID) [PMID 29467282, 35013218, 36424410]; MYCN (BioGRID) [PMID 35013218]; NAA40 (BioGRID) [PMID 33916271]; NCBP1 (IntAct) [PMID 32960270]; NCBP3 (IntAct) [PMID 32960270]; NCL (BioGRID) [PMID 27049334]; NECTIN4 (IntAct/DIP) [PMID 23236152]; NFX1 (BioGRID) [PMID 32460013]; NGB (BioGRID) [PMID 31405213]; NOTCH1 (IntAct/BioGRID) [PMID 23022380]; NUDCD2 (BioGRID) [PMID 32665550]; NUP43 (BioGRID) [PMID 32344865]; OSBPL3 (BioGRID) [PMID 33961781]; OSBPL6 (BioGRID) [PMID 33961781]; PARP1 (BioGRID) [PMID 35013556]; PAXIP1 (BioGRID) [PMID 22990118]; PCBP1 (BioGRID) [PMID 27684187]; PHRF1 (BioGRID) [PMID 32460013]; PIN4 (IntAct/DIP) [PMID 23236152]; PLK4 (IntAct/BioGRID) [PMID 24981860]; PNN (BioGRID) [PMID 33961781].
ERH interacts with POC5 (IntAct) [PMID 35709258]; POLDIP3 (IntAct/BioGRID) [PMID 20360068, 23145069]; PPHLN1 (BioGRID) [PMID 33961781]; PPP1CC (BioGRID) [PMID 30344098]; PPP1R12A (IntAct/BioGRID) [PMID 20360068]; PRC1 (BioGRID) [PMID 31586073]; PRDM4 (IntAct/BioGRID) [PMID 24981860]; PRKAB1 (IntAct) [PMID 17353931]; PRMT1 (IntAct/BioGRID) [PMID 20360068, 33961781]; PRMT8 (BioGRID) [PMID 33961781]; PRP4K (BioGRID) [PMID 35271311]; PSMA6 (IntAct/BioGRID) [PMID 32296183]; PSME3 (BioGRID) [PMID 29934401]; PSPH (IntAct) [PMID 17353931]; RAB11FIP5 (BioGRID) [PMID 31536960]; RAB5A (IntAct/BioGRID) [PMID 31980649]; RAF1 (BioGRID) [PMID 36244648]; RANBP9 (BioGRID) [PMID 34383978]; RBM33 (BioGRID) [PMID 35271311]; RBM39 (BioGRID) [PMID 28302793, 35271311]; RBM42 (BioGRID) [PMID 35271311]; RBM45 (IntAct/BioGRID) [PMID 26979993]; RBM48 (IntAct/BioGRID/HPRD) [PMID 16169070]; RBM6 (BioGRID) [PMID 35271311]; RBM8A (BioGRID) [PMID 35271311].
ERH interacts with RBMX (IntAct/BioGRID) [PMID 20360068]; RC3H1 (BioGRID) [PMID 26170170]; RC3H2 (BioGRID) [PMID 30209976]; RNF113A (BioGRID) [PMID 35819319]; RNF123 (BioGRID) [PMID 29676528]; RNF2 (BioGRID) [PMID 24457600]; RNF31 (BioGRID) [PMID 27545878]; RNF40 (BioGRID) [PMID 35271311]; RNPS1 (IntAct) [PMID 17353931]; RPL17 (IntAct) [PMID 20360068]; RPS6KA5 (IntAct/BioGRID) [PMID 21900206]; RRP1B (IntAct) [PMID 19710015]; RTCB (BioGRID) [PMID 35271311]; SAMM50 (IntAct/BioGRID) [PMID 20360068]; SETDB1 (IntAct/BioGRID/HPRD) [PMID 16169070]; SF3A1 (BioGRID) [PMID 35271311]; SF3A2 (BioGRID) [PMID 35271311]; SF3B1 (BioGRID) [PMID 35271311]; SH3GL2 (IntAct/BioGRID/HPRD) [PMID 16169070]; SLC16A11 (IntAct) [PMID 28666119]; SLCO2B1 (HPRD) [PMID 16169070]; SMC6 (BioGRID) [PMID 33961781]; SMN1 (IntAct/BioGRID) [PMID 19928837]; SMN2 (IntAct/BioGRID) [PMID 19928837]; SNIP1 (BioGRID) [PMID 30404004].
ERH interacts with SNRNP70 (BioGRID) [PMID 29802200]; SNRPA (BioGRID) [PMID 35271311]; SNRPB (BioGRID) [PMID 35271311]; SNRPB2 (BioGRID) [PMID 35271311]; SNRPC (BioGRID) [PMID 35271311]; SNRPD3 (IntAct/DIP) [PMID 23236152]; SNRPF (BioGRID) [PMID 35271311]; SPDL1 (BioGRID) [PMID 30258100]; SPECC1 (IntAct/BioGRID) [PMID 20360068]; SRSF8 (BioGRID) [PMID 33961781]; SSRP1 (BioGRID) [PMID 35271311]; SUPT5H (BioGRID) [PMID 35271311]; SUZ12 (BioGRID) [PMID 24457600]; TASOR2 (IntAct/BioGRID) [PMID 20360068, 21516116, 25416956, 32296183, 33961781]; TERF2 (BioGRID) [PMID 20811636]; TES (BioGRID) [PMID 28378594]; THRAP3 (BioGRID) [PMID 20360068, 33961781]; TIPARP (BioGRID) [PMID 35439318]; TLE1 (IntAct/BioGRID/HPRD) [PMID 16169070]; TMOD3 (IntAct/BioGRID) [PMID 20360068]; TNIP2 (BioGRID) [PMID 27609421]; TOP1 (BioGRID) [PMID 35271311]; TP53 (IntAct/BioGRID/HPRD) [PMID 16169070]; TRAF6 (IntAct) [PMID 17353931]; TRIM25 (IntAct) [PMID 22810585].
ERH interacts with TRIM31 (BioGRID) [PMID 34650049]; TRIM55 (IntAct) [PMID 31391242]; TRIM67 (BioGRID) [PMID 36215168]; UBE2M (BioGRID) [PMID 28581483]; UBE2O (BioGRID) [PMID 36273042]; UBL4A (BioGRID) [PMID 23246001]; UFL1 (BioGRID) [PMID 32807901]; UNC119 (IntAct/BioGRID/HPRD) [PMID 16169070]; UPRT (IntAct/BioGRID) [PMID 32296183]; VDAC1 (IntAct/BioGRID) [PMID 29128334]; WDR5 (BioGRID) [PMID 33022573]; WEE2-AS1 (BioGRID) [PMID 36123327]; WWP1 (BioGRID) [PMID 35264565]; WWP2 (BioGRID) [PMID 31048545]; YES1 (IntAct/BioGRID) [PMID 31980649]; ZBTB2 (BioGRID) [PMID 33301849]; ZC3H18 (IntAct/BioGRID) [PMID 29298432]; ZNF200 (BioGRID) [PMID 33961781]; ZNF263 (BioGRID) [PMID 32051553]; ZNF597 (BioGRID) [PMID 33961781]; ZRANB1 (BioGRID) [PMID 35944360].
ERH is in a complex with ALYREF (IntAct) [PMID 14681455, 33191911]; CHTOP (IntAct/CORUM) [PMID 14681455, 25284789, 33191911]; CTDP1 (CORUM) [PMID 12560496, 15670829]; DDX39A (IntAct) [PMID 14681455, 33191911]; DDX39B (IntAct) [PMID 14681455, 33191911]; FYTTD1 (IntAct) [PMID 14681455, 33191911]; GTF2F1 (CORUM) [PMID 12560496, 15670829]; LUZP4 (IntAct) [PMID 14681455, 33191911]; NCBP3 (IntAct) [PMID 14681455, 33191911]; POLDIP3 (IntAct) [PMID 14681455, 33191911]; POLR2B (CORUM) [PMID 12560496, 15670829]; PRMT1 (CORUM) [PMID 25284789]; PRMT5 (CORUM) [PMID 12560496, 15670829, 25284789]; SARNP (IntAct) [PMID 14681455, 33191911]; STK38 (CORUM) [PMID 12560496, 15670829]; THOC1 (IntAct) [PMID 14681455, 33191911]; THOC2 (IntAct) [PMID 14681455, 33191911]; THOC3 (IntAct) [PMID 14681455, 33191911]; THOC5 (IntAct) [PMID 14681455, 33191911]; THOC6 (IntAct) [PMID 14681455, 33191911]; THOC7 (IntAct) [PMID 14681455, 33191911]; WDR77 (CORUM) [PMID 12560496, 15670829, 25284789]; ZC3H11A (IntAct) [PMID 14681455, 33191911].